Organism: Caenorhabditis elegans
Source: TFLink, small- and large-scale evidence

Targets (14):
- mtcu-2 (Protein MTO1 homolog, mitochondrial)
- pck-2 (Phosphoenolpyruvate carboxykinase)
- his-3 (Histone H2A)
- hsp-60 (Chaperonin homolog Hsp-60, mitochondrial;Heat shock protein 60)
- atad-3 (ATPase family AAA domain-containing protein 3)
- rpl-35 (Large ribosomal subunit protein uL29)
- nrde-2 (Nuclear exosome regulator NRDE2)
- spcs-3 (Signal peptidase complex subunit 3)
- tasp-1 (TASPase homolog)
- larp-1 (La-related protein 1)
- wip-1 (WH2 domain-containing protein)
- egrh-2 (C2H2-type domain-containing protein)
- lep-2 (E3 ubiquitin-protein ligase makorin)
- cct-8 (CCT-theta;T-complex protein 1 subunit theta)

Transcription factor: athp-1 (PHD-type domain-containing protein)
